# negative regulation of hydrogen peroxide-mediated programmed cell death (GO:1901299)

Organism: Homo sapiens
Source: miEAA, GO Annotations mature

microRNAs (2):
- hsa-let-7b-5p
- hsa-miR-21-5p
